Organism: Candidozyma auris
Source: Gene Ontology annotations
Aspect: molecular function
Evidence codes: IEA electronic annotation

Genes annotated directly (1):
- CJI97_001859: enables, IEA

GO term: tRNA (guanine(46)-N7)-methyltransferase activity
Catalysis of the reaction: guanosine46 in tRNA + S-adenosyl-L-methionine = N7-methylguanosine46 in tRNA + S-adenosyl-L-homocysteine.
Identifier: GO:0008176
Synonyms: tRNA (guanine(46)-N7-)-methyltransferase activity; tRNA (guanosine(46)-N(7))-methyltransferase activity; tRNA (guanosine(46)-N7)-methyltransferase activity; tRNA (guanosine(46)-N7-)-methyltransferase activity
Parent terms: is a tRNA (guanine) methyltransferase activity
